Organism: Homo sapiens
Source: Rat Genome Database disease ontology annotations
Evidence codes: EXP inferred from experiment; IAGP association of genotype and phenotype; ISO sequence orthology

Genes annotated directly (12):
- MIR155 (microRNA 155): ISO PMID:26744471
- SEMA4A (semaphorin 4A): IAGP from ClinVar PMID:25637381
- PMS2 (PMS1 homolog 2, mismatch repair system component): IAGP from ClinVar PMID:19479271
- ILK (integrin linked kinase): EXP from CTD PMID:11593435
- APC (APC regulator of Wnt signaling pathway): EXP from CTD PMID:23852423; ISO PMID:17360473
- TRPM7 (transient receptor potential cation channel subfamily M member 7): EXP from CTD PMID:17823441
- HDAC2 (histone deacetylase 2): ISO PMID:19010907 | treatment, ISO PMID:24218540
- ALOX5 (arachidonate 5-lipoxygenase): EXP from CTD PMID:18927292
- PMS1 (PMS1 homolog 1, mismatch repair system component): IAGP from ClinVar PMID:25637381
- CYP24A1 (cytochrome P450 family 24 subfamily A member 1): susceptibility, IAGP PMID:28811712
- GHR (growth hormone receptor): IAGP PMID:19864451
- MYD88 (MYD88 innate immune signal transduction adaptor): ISO PMID:20624890

Disease: Colonic Polyps
Discrete tissue masses that protrude into the lumen of the COLON. These POLYPS are connected to the wall of the colon either by a stalk, pedunculus, or by a broad base.
Identifier: DOID:9004271
Synonyms: Colonic Polyp; COLON POLYPS
Parent terms: is a Intestinal Polyps
